Disease: white sponge nevus
Species: Rattus norvegicus
Database: Alliance of Genome Resources disease annotations
Description: A skin disease characterized by a defect in the normal process of keratinization of the mucosa.
Identifier: DOID:0050448
Synonyms: hereditary mucosal leukokeratoses; hereditary mucosal leukokeratosis; white sponge nevus of Cannon
Parent terms: is a Genetic Skin Diseases
Child terms with annotated genes: white sponge nevus 1 (1); white sponge nevus 2 (1)
Evidence codes: IEA electronic annotation

Associated genes (2):
- Krt13 (keratin 13): implicated via orthology, IEA based on Krt13 (Mmu)
- Krt4 (keratin 4): implicated via orthology, IEA based on Krt4 (Mmu)
